3-demethoxyubiquinol 3-hydroxylase activity (GO:0008682)
Homo sapiens, miEAA, GO Annotations indirect mature

microRNAs (61):
- hsa-miR-1-3p
- hsa-miR-1267
- hsa-miR-1304-3p
- hsa-miR-137-3p
- hsa-miR-193a-3p
- hsa-miR-193b-3p
- hsa-miR-202-5p
- hsa-miR-206
- hsa-miR-216a-5p
- hsa-miR-224-5p
- hsa-miR-3176
- hsa-miR-3187-3p
- hsa-miR-337-3p
- hsa-miR-3622a-3p
- hsa-miR-3622b-3p
- hsa-miR-3650
- hsa-miR-3652
- hsa-miR-3664-5p
- hsa-miR-367-5p
- hsa-miR-3671
- hsa-miR-3685
- hsa-miR-3689d
- hsa-miR-371a-5p
- hsa-miR-371b-5p
- hsa-miR-372-5p
- hsa-miR-373-5p
- hsa-miR-384
- hsa-miR-3922-3p
- hsa-miR-3926
- hsa-miR-3973
- hsa-miR-4423-5p
- hsa-miR-4430
- hsa-miR-4435
- hsa-miR-4639-3p
- hsa-miR-4659a-3p
- hsa-miR-4659b-3p
- hsa-miR-4695-3p
- hsa-miR-4701-5p
- hsa-miR-4742-3p
- hsa-miR-5007-5p
- hsa-miR-513c-5p
- hsa-miR-514b-5p
- hsa-miR-520g-3p
- hsa-miR-520h
- hsa-miR-548s
- hsa-miR-588
- hsa-miR-6071
- hsa-miR-6128
- hsa-miR-613
- hsa-miR-616-5p
- hsa-miR-6499-3p
- hsa-miR-6501-5p
- hsa-miR-6765-3p
- hsa-miR-6787-3p
- hsa-miR-6794-3p
- hsa-miR-6828-3p
- hsa-miR-6875-3p
- hsa-miR-6879-3p
- hsa-miR-7151-3p
- hsa-miR-744-3p
- hsa-miR-942-5p
